localization (GO:0051179)
Rattus norvegicus, miEAA, GO Annotations indirect mature

microRNAs (14):
rno-miR-21-5p rno-miR-212-3p rno-miR-222-3p rno-miR-144-3p rno-miR-124-3p rno-miR-21-3p rno-miR-26b-5p rno-miR-146a-5p rno-miR-132-3p rno-miR-26a-5p rno-miR-216a-5p rno-miR-221-3p rno-miR-351-5p rno-miR-128-3p
